ARID4B (AT-rich interaction domain 4B) (part 3 of 5)
Homo sapiens, GTRD 20.06

Method: at least one ChIP-seq meta-cluster of the factor in the promoter, -1000 to +100 bp from the transcription start site

Bound genes, continued:
ENSG00000277072, ENSG00000277108, ENSG00000277112, ENSG00000277269, ENSG00000277324, ENSG00000277460, ENSG00000277502, ENSG00000277511, ENSG00000277524, ENSG00000277583, ENSG00000277599, ENSG00000277602, ENSG00000277611, ENSG00000277653, ENSG00000277782, ENSG00000277922, ENSG00000277967, ENSG00000278013, ENSG00000278050, ENSG00000278144, ENSG00000278400, ENSG00000278773, ENSG00000278905, ENSG00000278928, ENSG00000278952,
ENSG00000278953, ENSG00000279035, ENSG00000279048, ENSG00000279069, ENSG00000279114, ENSG00000279117, ENSG00000279122, ENSG00000279140, ENSG00000279212, ENSG00000279253, ENSG00000279257, ENSG00000279259, ENSG00000279271, ENSG00000279283, ENSG00000279362, ENSG00000279369, ENSG00000279423, ENSG00000279446, ENSG00000279472, ENSG00000279491, ENSG00000279504, ENSG00000279539, ENSG00000279546, ENSG00000279584, ENSG00000279601,
ENSG00000279609, ENSG00000279613, ENSG00000279650, ENSG00000279663, ENSG00000279689, ENSG00000279691, ENSG00000279742, ENSG00000279744, ENSG00000279753, ENSG00000279799, ENSG00000279806, ENSG00000279809, ENSG00000279827, ENSG00000279840, ENSG00000279859, ENSG00000279865, ENSG00000279879, ENSG00000279886, ENSG00000279901, ENSG00000279925, ENSG00000279930, ENSG00000279988, ENSG00000280040, ENSG00000280046, ENSG00000280050,
ENSG00000280129, ENSG00000280139, ENSG00000280151, ENSG00000280160, ENSG00000280161, ENSG00000280186, ENSG00000280187, ENSG00000280194, ENSG00000280211, ENSG00000280248, ENSG00000280277, ENSG00000280302, ENSG00000280303, ENSG00000280320, ENSG00000280331, ENSG00000280357, ENSG00000280367, ENSG00000280426, ENSG00000280440, ENSG00000280530, ENSG00000280537, ENSG00000280571, ENSG00000280603, ENSG00000280607, ENSG00000280671,
ENSG00000280717, ENSG00000280734, ENSG00000280778, ENSG00000280890, ENSG00000280916, ENSG00000280987, ENSG00000281010, ENSG00000281126, ENSG00000281162, ENSG00000281311, ENSG00000281348, ENSG00000281501, ENSG00000281620, ENSG00000281808, ENSG00000281938, ENSG00000282199, ENSG00000282206, ENSG00000282278, ENSG00000282381, ENSG00000282682, ENSG00000282804, ENSG00000282827, ENSG00000282836, ENSG00000282840, ENSG00000282870,
ENSG00000282907, ENSG00000282988, ENSG00000283023, ENSG00000283189, ENSG00000283196, ENSG00000283201, ENSG00000283208, ENSG00000283224, ENSG00000283228, ENSG00000283245, ENSG00000283263, ENSG00000283299, ENSG00000283321, ENSG00000283352, ENSG00000283411, ENSG00000283430, ENSG00000283515, ENSG00000283528, ENSG00000283549, ENSG00000283563, ENSG00000283580, ENSG00000283590, ENSG00000283619, ENSG00000283635, ENTPD1-AS1,
ENTPD2, ENTPD3-AS1, ENTPD4, ENTPD5, ENTPD6, ENTPD7, ENTPD8, ENTR1, ENTREP3, ENY2, EOLA1, EOLA1-DT, EOLA2, EOLA2-DT, EP300, EP300-AS1, EP400, EP400P1, EPAS1, EPB41, EPB41L1, EPB41L2, EPB41L4B, EPC1, EPC2,
EPCAM, EPCIP-AS1, EPDR1, EPG5, EPHA1, EPHA2, EPHA3, EPHA5-AS1, EPHB4, EPHX1, EPHX2, EPM2A, EPM2A-DT, EPM2AIP1, EPN1, EPO, EPOR, EPRS1, EPS15, EPS15-AS1, EPS15L1, EPS8, EPS8L1, EPS8L2, EPS8L3,
ERAL1, ERAP1, ERAP2, ERBB2, ERBB3, ERBIN, ERC2, ERCC1, ERCC3, ERCC4, ERCC5, ERCC6, ERCC6L, ERCC6L2, ERCC6L2-AS1, ERCC8, ERF, ERFE, ERG28, ERGIC1, ERGIC2, ERGIC3, ERH, ERI1, ERI2,
ERI3, ERICH1, ERICH6, ERICH6-AS1, ERLEC1, ERLIN1, ERLIN2, ERLN, ERMAP, ERMARD, ERMP1, ERN1, ERO1B, ERP44, ERRFI1, ERV3-1, ERVK3-1, ESAM, ESAM-AS1, ESCO1, ESCO2, ESD, ESF1, ESPL1, ESPN,
ESPNL, ESR2, ESRP2, ESRRA, ESS2, ESYT1, ESYT2, ESYT3, ETF1, ETFA, ETFB, ETFBKMT, ETFDH, ETFRF1, ETHE1, ETNK1, ETNK1-DT, ETNK2, ETS2, ETV2, ETV3, ETV4, ETV5, EVA1A, EVA1B,
EVI5, EVI5L, EVL, EVPL, EWSR1, EXD1, EXD2, EXD3, EXO1, EXO5, EXOC1, EXOC2, EXOC3, EXOC3L1, EXOC3L4, EXOC5, EXOC6B, EXOC7, EXOC8, EXOG, EXOSC1, EXOSC10, EXOSC2, EXOSC3, EXOSC4,
EXOSC5, EXOSC6, EXOSC7, EXOSC8, EXOSC9, EXT1, EXT2, EXTL1, EXTL2, EXTL3, EXTL3-AS1, EYA3, EZH1, EZH2, EZR, EZR-AS1, F10, F11, F11R, F12, F13B, F2, F5, F7, F8,
FA2H, FAABTP, FAAH, FAAH2, FAAP100, FAAP20, FAAP24, FABP1, FABP3, FABP5, FABP5P3, FADD, FADS1, FADS2, FADS3, FAF1, FAF2, FAH, FAHD1, FAHD2A, FAIM, FAM107B, FAM110A, FAM111A, FAM111A-DT,
FAM114A2, FAM117A, FAM117B, FAM120A, FAM120AOS, FAM120B, FAM131A, FAM133B, FAM133GP, FAM135A, FAM135B, FAM13A, FAM149B1, FAM151B, FAM151B-DT, FAM156A, FAM161A, FAM162A, FAM167A, FAM168A, FAM169A, FAM171A2, FAM174A, FAM174A-DT, FAM174C,
FAM184A, FAM185A, FAM186A, FAM187A, FAM193B, FAM204A, FAM20A, FAM20B, FAM20C, FAM216A, FAM219A, FAM219B, FAM21EP, FAM220A, FAM222A, FAM222A-AS1, FAM222B, FAM227A, FAM227B, FAM228B, FAM229B, FAM234A, FAM234B, FAM237A, FAM241A,
FAM247B, FAM24B, FAM27C, FAM32A, FAM3A, FAM3C, FAM43A, FAM47E, FAM47E-STBD1, FAM53B, FAM66C, FAM76A, FAM76B, FAM81A, FAM86B1, FAM86B2, FAM86B3P, FAM86C2P, FAM86DP, FAM86EP, FAM86FP, FAM86GP, FAM86HP, FAM86JP, FAM86KP,
FAM89B, FAM8A1, FAM91A1, FAN1, FANCA, FANCB, FANCD2, FANCE, FANCG, FANCI, FANCM, FANK1, FAR2P3, FARP1, FARP2, FARS2, FARSA, FARSB, FASN, FASTK, FASTKD1, FASTKD2, FASTKD3, FASTKD4, FASTKD5,
FAT1, FAU, FAUP4, FBF1, FBH1, FBL, FBLIM1, FBLL1, FBLN1, FBLN7, FBN2, FBN3, FBRS, FBXL12, FBXL13, FBXL14, FBXL15, FBXL17, FBXL18, FBXL19, FBXL2, FBXL20, FBXL5, FBXL6, FBXL8,
FBXL9P, FBXO10, FBXO11, FBXO15, FBXO17, FBXO2, FBXO21, FBXO22, FBXO24, FBXO25, FBXO28, FBXO3, FBXO30, FBXO31, FBXO32, FBXO33, FBXO34, FBXO34-AS1, FBXO36, FBXO38, FBXO4, FBXO42, FBXO43, FBXO44, FBXO45,
FBXO46, FBXO48, FBXO5, FBXO6, FBXO8, FBXO9, FBXW11, FBXW2, FBXW5, FBXW7, FBXW8, FBXW9, FCF1, FCGRT, FCHO1, FCHO2, FCHSD1, FCHSD2, FCSK, FDFT1, FDPS, FDX1, FDX2, FDXACB1, FDXR,
FEM1A, FEM1B, FEM1C, FEN1, FER, FER1L4, FERMT1, FERMT2, FERMT3, FERRY3, FES, FGA, FGD3, FGD4, FGD6, FGF1, FGF18, FGF20, FGF22, FGF5, FGF8, FGFR1, FGFR3, FGFR3P6, FGFR4,
FGFRL1, FGG, FGGY, FH, FHAD1, FHIP1A, FHIP1A-DT, FHIP1B, FHIP2B, FHIT, FHL1P1, FHL3, FHOD1, FIBP, FICD, FIG4, FIGN, FIGNL1, FILIP1L, FIP1L1, FIRRE, FIRRM, FIS1, FITM1, FITM2,
FIZ1, FJX1, FKBP10, FKBP14, FKBP15, FKBP1A, FKBP1B, FKBP2, FKBP3, FKBP4, FKBP7, FKBP9, FKBPL, FKTN, FKTN-AS1, FLAD1, FLCN, FLII, FLJ33534, FLNA, FLNB, FLNC-AS1, FLOT1, FLRT3, FLT3LG,
FLVCR1, FLVCR1-DT, FLVCR2, FLYWCH1, FLYWCH2, FMC1, FMC1-LUC7L2, FMNL1, FMNL2, FMNL3, FMO5, FMR1, FMR1-AS1, FN1, FN3KRP, FNBP1, FNBP1L, FNBP4, FNDC3A, FNDC3B, FNIP2, FNTA, FNTB, FO704657.1, FOCAD-AS1,
FOSB, FOSL1, FOSL2, FOXA1, FOXA2, FOXA3, FOXC1, FOXD1, FOXJ1, FOXJ2, FOXJ3, FOXK1, FOXK2, FOXL1, FOXM1, FOXN2, FOXN3, FOXN3-AS1, FOXO1, FOXO3, FOXP1, FOXP4, FOXP4-AS1, FOXQ1, FOXRED1,
FOXRED2, FPGS, FPGT, FPGT-TNNI3K, FPR1, FRA10AC1, FRAS1, FRAT1, FRAT2, FREM1, FRG1, FRG1-DT, FRG1BP, FRG1CP, FRG1HP, FRG1JP, FRK, FRMD1, FRMD3, FRMD3-AS1, FRMD4B, FRMD5, FRMD6, FRMD8, FRRS1,
FRS2, FRS3, FRZB, FSAF1, FSCN1, FSD1, FSD1L, FSIP1, FSIP2, FST, FSTL3, FTCD, FTH1, FTL, FTO, FTSJ1, FTSJ3, FTX, FUBP1, FUBP3, FUCA1, FUCA2, FUNDC2, FUOM, FURIN,
FUS, FUT4, FUT5, FUT6, FUT8, FUZ, FXN, FXR2, FXYD2, FXYD5, FYN, FYRD1, FYTTD1, FZD1, FZD2, FZD4, FZD4-DT, FZD5, FZD6, FZD9, FZR1, G2E3, G3BP1, G3BP2, G6PC1,
G6PC3, G6PD, GAB1, GABARAP, GABARAPL1, GABARAPL2, GABBR2, GABPA, GABPB1, GABRE, GAD1, GADD45A, GADD45B, GADD45G, GADD45GIP1, GADL1, GAK, GAL3ST1, GALE, GALK2, GALM, GALNS, GALNT12, GALNT2, GALNT4,
GALT, GAMT, GAN, GANAB, GANC, GAPDH, GAR1, GAR1-DT, GAREM1, GAREM2, GARIN5A, GARNL3, GARRE1, GARS1, GART, GAS2, GAS2L1, GAS2L3, GAS5, GATA2, GATA4, GATA6-AS1, GATAD1, GATAD2A, GATAD2B,
GATB, GATC, GATD1, GATD1-DT, GATD3, GATM, GBA1, GBA1LP, GBA2, GBF1, GBX1, GBX2, GBX2-AS1, GCA, GCAT, GCC1, GCC2, GCC2-AS1, GCDH, GCFC2, GCH1, GCHFR, GCLC, GCLM, GCN1,
GCNT1, GCNT2, GCNT3, GCSH, GDAP1, GDAP2, GDE1, GDF11, GDF15, GDF5, GDF9, GDI1, GDI2, GDPD2, GDPD3, GDPD5, GDPGP1, GEM, GEMIN2, GEMIN4, GEMIN5, GEMIN6, GEMIN7, GEMIN8, GEN1,
GET1, GET3, GET4, GFAP, GFER, GFI1, GFI1B, GFM1, GFM2, GFOD1, GFOD2, GFOD3P, GFPT1, GFUS, GGA1, GGA2, GGA3, GGACT, GGCT, GGCTP1, GGH, GGNBP2, GGPS1, GGT1, GGT5,
GGT7, GHITM, GHR, GHRHR, GHRLOS, GID8, GIHCG, GIN1, GINM1, GINS1, GINS2, GINS3, GINS4, GIPC1, GIPC2, GIT1, GIT2, GJA3, GJB1, GJC1, GJC2, GJC3, GK, GK5, GKAP1,
GLA, GLB1L, GLCCI1, GLCE, GLDC, GLE1, GLG1, GLI1, GLI4, GLIPR1L1, GLIS2, GLIS2-AS1, GLMN, GLMP, GLO1, GLOD4, GLOD5, GLRA1, GLRA2, GLRX, GLRX3, GLRX5, GLS, GLS2, GLT8D1,
GLT8D2, GLTC1, GLTPD2, GLUD1, GLUD1P2, GLUD1P3, GLUL, GLYCTK, GLYR1, GM2A, GMCL1, GMDS, GMDS-DT, GMEB2, GMFB, GMFG, GMNC, GMNN, GMPPA, GMPPB, GMPR2, GMPS, GNA12, GNA13, GNAI1,
GNAI2, GNAI3, GNAL, GNAQ, GNAS, GNAZ, GNB1, GNB1-DT, GNB1L, GNB2, GNB5, GNE, GNG4, GNG5, GNG7, GNL1, GNL2, GNL3, GNL3L, GNMT, GNPAT, GNPDA1, GNPDA2, GNPNAT1, GNPTAB,
GNPTG, GNRHR2, GNS, GOLGA1, GOLGA2, GOLGA3, GOLGA4, GOLGA4-AS1, GOLGA5, GOLGA7, GOLGA7B, GOLGA7B-DT, GOLGA8A, GOLGA8B, GOLGB1, GOLIM4, GOLM2, GOLPH3, GOLT1A, GOLT1B, GON4L, GON7, GOPC, GORAB, GORAB-AS1,
GORASP1, GORASP2, GOSR1, GOSR2, GOT1, GOT1-DT, GOT2, GPAA1, GPALPP1, GPAM, GPANK1, GPAT3, GPAT4, GPATCH11, GPATCH2, GPATCH3, GPATCH4, GPATCH8, GPBP1, GPBP1L1, GPC1, GPC2, GPC6, GPCPD1, GPD1,
GPD1L, GPER1, GPHA2, GPHN, GPHRA, GPHRB, GPI, GPKOW, GPLD1, GPN1, GPN2, GPN3, GPNMB, GPR107, GPR108, GPR135, GPR137, GPR137C, GPR146, GPR155, GPR156, GPR157, GPR158, GPR160, GPR162,
GPR17, GPR176, GPR176-DT, GPR19, GPR199P, GPR3, GPR35, GPR37L1, GPR6, GPRC5A, GPRC5B, GPRC5C, GPRC5D-AS1, GPRIN1, GPS1, GPS2, GPSM1, GPSM2, GPSM3, GPT, GPT2, GPX1, GPX2, GPX3, GPX4,
GRAMD1A, GRAMD1C, GRAMD2B, GRAMD4, GRASLND, GRB10, GRB2, GRB7, GREB1, GRHL1, GRHPR, GRIA2, GRIFIN, GRIK4, GRIN1, GRIN2A, GRIN2D, GRIN3B, GRINA, GRK2, GRK3, GRK4, GRK6, GRM1, GRM2,
GRN, GRPEL1, GRPEL2, GRSF1, GRWD1, GSAP, GSDMA, GSDMB, GSDMD, GSE1, GSEC, GSK3A, GSKIP, GSN, GSPT1, GSR, GSS, GSTA4, GSTCD, GSTK1, GSTM2, GSTM3, GSTM4, GSTO1, GSTO2,
GSTZ1, GSX1, GTF2A1, GTF2A1-AS1, GTF2A2, GTF2B, GTF2E1, GTF2E2, GTF2F1, GTF2F2, GTF2H1, GTF2H2C, GTF2H3, GTF2H4, GTF2H5, GTF2I, GTF2IP12, GTF2IP4, GTF2IRD1, GTF2IRD1P1, GTF3A, GTF3C1, GTF3C2, GTF3C2-AS2, GTF3C3,
GTF3C4, GTF3C5, GTF3C6, GTPBP1, GTPBP2, GTPBP3, GTPBP4, GTPBP6, GTPBP8, GTSE1, GTSE1-DT, GUCD1, GUCY1A2, GUF1, GUK1, GUSB, GUSBP1, GUSBP11, GUSBP2, GUSBP5, GVQW3, GXYLT1, GXYLT2, GYS1, GZF1,
H1-0, H1-10, H1-2, H1-4, H1-5, H2AC10P, H2AC15, H2AC17, H2AC20, H2AC4, H2AC6, H2AC7, H2AC8, H2AJ, H2AX, H2AZ1, H2AZ2, H2AZ2-DT, H2BC10, H2BC15, H2BC17, H2BC18, H2BC21, H2BC4, H2BC5,
H2BC7, H2BC8, H3-3A, H3-3B, H3C10, H3C12, H3C13, H3C4, H3C9P, H3P3, H3P41, H4C11, H4C12, H4C16, H4C2, H4C3, H4C4, H4C5, H4C8, H6PD, HAAO, HABP4, HACD1, HACD2, HACD3,
HACE1, HACL1, HACL2, HADH, HADHA, HADHB, HAGH, HAL, HAMP, HAP1, HAPLN1, HAPSTR1, HARBI1, HARS1, HARS2, HAS3, HASPIN, HAT1, HAUS1, HAUS2, HAUS3, HAUS4, HAUS5, HAUS5-DT, HAUS6,
HAUS7, HAUS8, HAVCR2, HAX1, HBEGF, HBP1, HBS1L, HBZP1, HCCS, HCCS-DT, HCFC1, HCFC1R1, HCFC2, HCG15, HCG18, HCG20, HCG25, HCG27, HCG9, HCN3, HCP5, HDAC1, HDAC10, HDAC11, HDAC11-AS1,
HDAC2, HDAC3, HDAC4, HDAC4-AS1, HDAC5, HDAC6, HDAC7, HDAC8, HDAC9, HDDC3, HDGF, HDHD2, HDHD5, HDHD5-AS1, HDLBP, HEATR1, HEATR3, HEATR4, HEATR5A, HEATR5A-DT, HEATR5B, HEATR6, HEBP2, HECA, HECTD1,
HECTD2, HECTD3, HECTD4, HEG1, HELB, HELLS, HELQ, HELZ2, HEMK1, HEMK2, HERC1, HERC2P2, HERC2P9, HERC3, HERC4, HERC5, HERC6, HERPUD1, HERPUD2, HERPUD2-AS1, HES1, HES4, HEXA, HEXA-AS1, HEXB,
HEXD, HEXIM1, HEXIM2, HEY1, HEY2, HEY2-AS1, HGD, HGFAC, HGH1, HGS, HGSNAT, HHATL, HHATL-AS1, HHEX, HIBADH, HIBCH, HIC1, HIC2, HID1, HIF1A, HIF1AN, HIGD1A, HIGD2A, HIGD2B, HIKESHI,
HIKESHIP2, HILPDA, HILPDA-AS1, HINFP, HINT1, HINT3, HIP1, HIP1R, HIPK1, HIPK1-AS1, HIPK2, HIPK3, HIRA, HIRIP3, HISLA, HIST1H3B, HIST1H3C, HIVEP1, HJURP, HJV, HK2, HK2-DT, HLA-A, HLA-DMA, HLA-F-AS1,
HLCS, HLF, HLTF, HLTF-AS1, HM13, HM13-IT1, HMBOX1, HMBS, HMCES, HMG20B, HMGA1, HMGB1, HMGB2, HMGB3, HMGB3P22, HMGCL, HMGCR, HMGCS1, HMGN1, HMGN2, HMGN3, HMGN4, HMGXB3, HMGXB4, HMMR,
HMOX1, HMOX2, HMX2, HNF1A, HNF1A-AS1, HNF4A, HNF4A-AS1, HNF4G, HNRNPA0, HNRNPA1, HNRNPA2B1, HNRNPA3, HNRNPAB, HNRNPC, HNRNPD, HNRNPDL, HNRNPF, HNRNPH1, HNRNPH2, HNRNPH3, HNRNPK, HNRNPL, HNRNPLL, HNRNPM, HNRNPR,
HNRNPU, HNRNPUL1, HNRNPUL2, HNRNPUL2-BSCL2, HOGA1, HOMER1, HOMER2, HOMEZ, HOOK2, HOOK3, HOXA1, HOXA11-AS, HOXA13, HOXA4, HOXA6, HOXA9, HOXB5, HOXC10, HOXC5, HOXC6, HOXC9, HP1BP3, HPCAL1, HPD, HPF1,
HPN, HPR, HPRT1, HPS1, HPS3, HPS4, HPS5, HPS6, HPX, HRAS, HRC, HRCT1, HRH3, HRK, HROB, HS1BP3, HS1BP3-IT1, HS2ST1, HS3ST1, HS3ST2, HS3ST3B1, HS3ST5, HSBP1, HSBP1L1, HSCB,
HSD11B1L, HSD11B2, HSD17B1-AS1, HSD17B10, HSD17B11, HSD17B12, HSD17B14, HSD17B2, HSD17B4, HSD17B6, HSD17B7, HSD17B7P2, HSD17B8, HSD3B7, HSDL1, HSDL2, HSF1, HSF2BP, HSF4, HSH2D, HSP90AA1, HSP90AB1, HSP90B1, HSPA1A, HSPA1B,
HSPA1L, HSPA4L, HSPA5, HSPA5-DT, HSPA8, HSPA9, HSPB1, HSPB9, HSPBAP1, HSPBP1, HSPD1, HSPE1, HSPE1-MOB4, HSPH1, HTD2, HTR1A, HTR5A, HTR7P1, HTRA2, HTT, HTT-AS, HUS1, HUWE1, HVCN1, HYAL2,
HYAL3, HYCC1, HYCC2, HYDIN, HYKK, HYOU1, HYPK, IAH1, IARS1, IARS2, IBA57, IBA57-DT, ICA1L, ICAM1, ICAM3, ICAM4-AS1, ICAM5, ICE1, ICE2, ICMT, ICMT-DT, ID1, ID2, ID2-AS1, ID3,
IDE, IDH1, IDH1-AS1, IDH2, IDH3A, IDH3B, IDH3G, IDI1, IDNK, IDUA, IER2, IER3IP1, IER5, IER5L, IFFO1, IFFO2, IFI27L1, IFI30, IFI35, IFI6, IFIH1, IFIT1, IFIT2, IFITM2, IFITM3,
IFNAR1, IFNAR2, IFNGR1, IFNGR2, IFRD1, IFRD2, IFT122, IFT140, IFT172, IFT20, IFT22, IFT25, IFT38, IFT46, IFT52, IFT54, IFT56, IFT57, IFT70A, IFT70B, IFT74, IFT74-AS1, IFT80, IFT81, IFT88,
IGDCC3, IGDCC4, IGF1R, IGF2, IGF2BP2, IGF2BP3, IGF2R, IGFALS, IGFBP1, IGFBP3, IGFBP6, IGFL4, IGFLR1, IGHMBP2, IGKV6D-41, IGLV1-51, IGLV6-57, IGSF11, IGSF23, IGSF8, IGSF9, IK, IKBIP, IKBKB, IKBKB-DT,
IKBKE, IKBKG, IKZF3, IKZF4, IKZF5, IL10RB, IL11RA, IL13RA1, IL17D, IL17RA, IL17RB, IL17RC, IL17RD, IL17REL, IL18R1, IL1R1, IL23A, IL32, IL34, IL40, IL4I1, IL4R, IL5, IL5RA, IL6R,
IL6ST, IL6ST-DT, IL7, IL9RP4, ILF2, ILF3, ILF3-DT, ILK, ILRUN, ILRUN-AS1, IMMP1L, IMMP2L, IMMT, IMP3, IMP4, IMPA1, IMPA2, IMPACT, IMPDH2, IMPG1, INAFM1, INAVA, INCA1, INCENP, INF2,
ING1, ING3, ING4, ING5, INHBA, INHBE, INIP, INKA1, INKA2, INKA2-AS1, INO80, INO80B, INO80B-WBP1, INO80C, INO80D, INO80E, INPP1, INPP4A, INPP5A, INPP5B, INPP5D, INPP5E, INPP5F, INPP5K, INPPL1,
INSIG2, INSL6, INSM2, INSR, INSYN1, INTS1, INTS11, INTS12, INTS13, INTS14, INTS2, INTS3, INTS4, INTS5, INTS6, INTS6-AS1, INTS7, INTS8, INTS9, INTU, INVS, IP6K1, IP6K2, IPMK, IPO11,
IPO13, IPO4, IPO5, IPO7, IPO8, IPPK, IQANK1, IQCB1, IQCE, IQCH, IQCH-AS1, IQCK, IQCN, IQGAP1, IQGAP2, IQGAP3, IQSEC1, IQSEC3, IQSEC3P3, IQUB, IRAG1-AS1, IRAK1BP1, IRAK2, IRAK4, IREB2,
IRF2, IRF2-DT, IRF2BP1, IRF2BP2, IRF2BPL, IRF3, IRF7, IRF9, IRGQ, IRS4, ISCA1, ISCA2, ISCU, ISG15, ISG20, ISG20L2, ISL2, ISLR2, ISM1, ISM2, ISOC1, ISOC2, IST1, ISY1, ISY1-RAB43,
ISYNA1, ITCH, ITFG1, ITFG2, ITFG2-AS1, ITGA1, ITGA10, ITGA2-AS1, ITGA3, ITGA6, ITGA7, ITGA9-AS1, ITGAE, ITGAL, ITGAV, ITGB1, ITGB1-DT, ITGB1BP1, ITGB2, ITGB3BP, ITGB4, ITGB5, ITGB7, ITGB8, ITIH1,
ITIH4, ITK, ITLN2, ITM2C, ITPA, ITPK1, ITPKA, ITPKC, ITPR1, ITPR1-DT, ITPR2, ITPR3, ITPRID2, ITPRIP, ITPRIPL2, ITSN1, ITSN2, IVD, IVNS1ABP, IWS1, IZUMO4, JADE1, JADE2, JAG1, JAGN1,
JAK2, JAK3, JAM3, JARID2, JARID2-AS1, JDP2, JMJD1C, JMJD4, JMJD6, JMJD7, JMJD7-PLA2G4B, JMJD8, JMY, JOSD1, JOSD2, JPT1, JPX, JRK, JRKL, JSRP1, JTB, JTB-DT, JUN, JUNB, JUND,
JUP, KALRN, KANK1, KANK3, KANK4, KANSL1, KANSL1L, KANSL2, KANSL3, KANTR, KARS1, KAT14, KAT2A, KAT2B, KAT5, KAT6A, KAT7, KAT8, KATNA1, KATNB1, KATNBL1, KATNIP, KAZALD1, KAZALD1-DT, KAZN,
KBTBD2, KBTBD3, KBTBD4, KBTBD6, KBTBD6-DT, KBTBD7, KBTBD8, KCNAB2, KCNB1, KCNC1, KCNC3, KCNC4, KCNC4-DT, KCNH1, KCNH2, KCNH6, KCNIP1-AS1, KCNIP2, KCNIP2-AS1, KCNIP3, KCNJ10, KCNJ11, KCNK12, KCNK7, KCNMB4,
KCNQ1OT1, KCNQ2, KCNQ3, KCTD10, KCTD13, KCTD14, KCTD15, KCTD16, KCTD18, KCTD19, KCTD2, KCTD20, KCTD21, KCTD21-AS1, KCTD3, KCTD5, KCTD6, KCTD7, KCTD8, KCTD9, KDELR1, KDELR2, KDF1, KDM1A, KDM1B,
KDM2A, KDM2B, KDM3A, KDM3B, KDM4A, KDM4B, KDM4C, KDM4D, KDM5A, KDM5B, KDM5C, KDM6A, KDM6B, KDM7A, KDM7A-DT, KDM8, KDSR, KDSR-DT, KEAP1, KGD4, KHDC4, KHDRBS1, KHDRBS3, KHK, KHNYN,
KIAA0232, KIAA0319, KIAA0319L, KIAA0513, KIAA0586, KIAA0753, KIAA0825, KIAA1143, KIAA1191, KIAA1217, KIAA1586, KIAA1614, KIAA1671, KIAA1958, KIAA2013, KICS2, KIDINS220, KIF11, KIF12, KIF13A, KIF14, KIF15, KIF16B, KIF17, KIF18A,
KIF18B, KIF1B, KIF1C, KIF20A, KIF20B, KIF21A, KIF21B, KIF22, KIF23, KIF23-AS1, KIF27, KIF2A, KIF2C, KIF3A, KIF3B, KIF4A, KIF9, KIFAP3, KIFBP, KIFC1, KIFC2, KIFC3, KIN, KIRREL3, KISS1R,
KIZ, KLB, KLC1, KLC2, KLC4, KLF10, KLF11, KLF13, KLF15, KLF16, KLF2, KLF2-DT, KLF3, KLF5, KLF6, KLHDC1, KLHDC10, KLHDC2, KLHDC3, KLHDC4, KLHDC7A, KLHDC8A, KLHDC8B, KLHDC9, KLHL11,
KLHL12, KLHL17, KLHL18, KLHL20, KLHL21, KLHL22, KLHL24, KLHL25, KLHL26, KLHL27, KLHL28, KLHL32, KLHL36, KLHL38, KLHL41, KLHL42, KLHL5, KLHL7, KLHL8, KLHL9, KLKB1, KLLN, KLRG1, KLRG2, KMO,
KMT2A, KMT2B, KMT2C, KMT2D, KMT5A, KMT5B, KMT5C, KNL1, KNOP1, KNSTRN, KNTC1, KPNA1, KPNA2, KPNA3, KPNA4, KPNA5, KPNA6, KPNA7, KPNB1, KPNB1-DT, KPTN, KRABD2, KRABD3, KRABD4, KRABD5,
KRAS, KRCC1, KRI1, KRIT1, KRR1, KRT10, KRT10-AS1, KRT15, KRT18, KRT18P67, KRT8, KRT8P12, KRTAP3-1, KRTAP5-AS1, KRTCAP2, KSR1, KTI12, KTN1-AS1, KXD1, KYAT1, KYAT3, KYNU, L2HGDH, L3MBTL1, L3MBTL2,
L3MBTL4, LACTB, LACTB2, LACTB2-AS1, LACTBL1, LAD1, LAMA3, LAMB1, LAMB2, LAMC1, LAMP1, LAMP2, LAMP3, LAMTOR1, LAMTOR2, LAMTOR3, LAMTOR4, LAMTOR5, LAMTOR5-AS1, LANCL1, LANCL2, LAP3, LAPTM4B, LARGE1, LARGE2,
LARP1, LARP1B, LARP4, LARP4B, LARP4B-DT, LARP7, LARS1, LARS2, LAS1L, LASP1, LATS1, LATS2, LAX1, LBHD1, LBX2, LBX2-AS1, LCAT, LCDR, LCIIAR, LCK, LCLAT1, LCMT1, LCMT1-AS1, LCN10, LCN15,
LCN8, LCORL, LDAF1, LDAH, LDB1, LDHA, LDHD, LDLR, LDLRAD1, LDLRAD4, LDLRAP1, LEF1, LEF1-AS1, LEKR1, LEMD1, LEMD2, LEMD3, LENG1, LENG8, LENG8-AS1, LENG9, LEO1, LEPR, LEPROT, LEPROTL1,
LETM1, LETM2, LETMD1, LFNG, LGALS1, LGALS3, LGALS3BP, LGALS8, LGALS8-AS1, LGALSL, LGI3, LGI4, LGMN, LGR4, LGR5, LGR6, LHFPL2, LHFPL4, LHFPL5, LHPP, LHX3, LHX9, LIAS, LIAT1, LIF-AS2,
LIFR, LIG1, LIG3, LIG4, LIMD1, LIMD2, LIME1, LIMK1, LIMK2, LIMS1, LIMS2, LIN28B, LIN28B-AS1, LIN37, LIN52, LIN54, LIN7B, LIN7C, LIN9, LINC-PINT, LINC00112, LINC00216, LINC00222, LINC00229, LINC00240,
LINC00242, LINC00339, LINC00365, LINC00466, LINC00467, LINC00479, LINC00485, LINC00494, LINC00528, LINC00574, LINC00609, LINC00620, LINC00652, LINC00662, LINC00667, LINC00680, LINC00853, LINC00857, LINC00863, LINC00869, LINC00886, LINC00910, LINC00921, LINC00933, LINC00957,
LINC00993, LINC01012, LINC01089, LINC01101, LINC01126, LINC01128, LINC01134, LINC01140, LINC01144, LINC01145, LINC01149, LINC01251, LINC01260, LINC01270, LINC01271, LINC01273, LINC01275, LINC01278, LINC01285, LINC01291, LINC01315, LINC01322, LINC01347, LINC01399, LINC01409,
LINC01426, LINC01431, LINC01460, LINC01465, LINC01484, LINC01511, LINC01547, LINC01549, LINC01558, LINC01569, LINC01572, LINC01586, LINC01600, LINC01607, LINC01623, LINC01635, LINC01671, LINC01703, LINC01716, LINC01730, LINC01767, LINC01770, LINC01775, LINC01820, LINC01831,
LINC01843, LINC01844, LINC01849, LINC01876, LINC01909, LINC01962, LINC01970, LINC01990, LINC02008, LINC02018, LINC02026, LINC02028, LINC02029, LINC02068, LINC02093, LINC02139, LINC02166, LINC02168, LINC02175, LINC02210, LINC02210-CRHR1, LINC02259, LINC02288, LINC02331, LINC02351,
LINC02352, LINC02356, LINC02361, LINC02363, LINC02366, LINC02410, LINC02418, LINC02453, LINC02454, LINC02458, LINC02482, LINC02499, LINC02522, LINC02525, LINC02537, LINC02541, LINC02569, LINC02579, LINC02593, LINC02614, LINC02615, LINC02684, LINC02709, LINC02722, LINC02724,
LINC02733, LINC02739, LINC02749, LINC02762, LINC02851, LINC02880, LINC02897, LINC02944, LINC02949, LINC02971, LINC02980, LINC02982, LINC02983, LINC02987, LINC03009, LINC03011, LINC03048, LINC03064, LINC03065, LINC03100, LINC03143, LINC03146, LINS1, LIPA, LIPC,
LIPG, LIPT1, LITAFD, LITATS1, LIX1L-AS1, LL0XNC01-250H12.3, LLGL2, LLPH, LLPH-DT, LMAN1L, LMAN2, LMAN2L, LMBR1, LMBRD1, LMBRD2, LMCD1, LMF1, LMF2, LMLN, LMNA, LMNB1, LMNB1-DT, LMNB2, LMNTD2, LMO1,
LMO4, LMO7, LMO7-AS1, LMTK1, LMTK2, LNC-LBCS, LNCTAM34A, LNP1, LNPEP, LNPK, LOC100128362, LOC100128770, LOC100130587, LOC100130612, LOC100287808, LOC100288637, LOC100289230, LOC100420879, LOC100422399, LOC100505942, LOC100505985, LOC100506235, LOC100507053, LOC100507250, LOC100507562,
LOC100652758, LOC100652967, LOC100996437, LOC100996660, LOC101926907, LOC101927344, LOC101927572, LOC101927609, LOC101927687, LOC101927702, LOC101928053, LOC101928450, LOC101928565, LOC101928796, LOC101928893, LOC101929270, LOC101929408, LOC101929566, LOC101929609, LOC101929657, LOC101929698, LOC102606466, LOC102723305, LOC102723324, LOC102723701,
LOC102723834, LOC102724023, LOC102724087, LOC102724135, LOC102724594, LOC102724877, LOC105369147, LOC105369167, LOC105369187, LOC105369728, LOC105369885, LOC105370103, LOC105370460, LOC105370532, LOC105370792, LOC105370921, LOC105370947, LOC105371062, LOC105371083, LOC105371240, LOC105371430, LOC105371789, LOC105372295, LOC105372430, LOC105372480,
LOC105372705, LOC105372710, LOC105372988, LOC105373418, LOC105373974, LOC105375992, LOC105376060, LOC105376944, LOC105377134, LOC105377261, LOC105377329, LOC105378289, LOC107984643, LOC107984851, LOC107984948, LOC107985532, LOC107986277, LOC112267969, LOC122526780, LOC124900193, LOC124900217, LOC124900275, LOC124900291, LOC124900316, LOC124900322,
LOC124900324, LOC124900339, LOC124900372, LOC124900399, LOC124900430, LOC124900476, LOC124901355, LOC124901405, LOC124902108, LOC124902280, LOC124902453, LOC124902769, LOC124902860, LOC124903031, LOC124903372, LOC124903567, LOC124903629, LOC124903852, LOC124904039, LOC124904048, LOC124904072, LOC124904154, LOC124904242, LOC124904411, LOC124904613,
LOC124904634, LOC124904642, LOC124904695, LOC124904769, LOC124904795, LOC124904917, LOC124905119, LOC124905134, LOC124906194, LOC124906195, LOC124906712, LOC124907725, LOC124907890, LOC124909425, LOC127814295, LOC158434, LOC284788, LOC388282, LOC729732, LOC730668, LOH12CR2, LONP1, LONP2, LONRF1, LONRF3,
LOX, LOXL1, LOXL1-AS1, LPAR6, LPCAT1, LPCAT2, LPCAT3, LPCAT4, LPGAT1, LPGAT1-AS1, LPIN1, LPIN2, LPIN3, LPXN, LRATD1, LRATD2, LRCH1, LRCH3, LRCH4, LRFN3, LRFN4, LRG1, LRIF1, LRIG1, LRIG2-DT,
LRIG3, LRIG3-DT, LRMDA, LRP1, LRP10, LRP11, LRP12, LRP2BP, LRP3, LRP4, LRP4-AS1, LRP5L, LRP6, LRPAP1, LRPPRC, LRR1, LRRC1, LRRC14, LRRC15, LRRC2, LRRC23, LRRC27, LRRC28, LRRC3-DT, LRRC34,
LRRC36, LRRC37A3, LRRC37A5P, LRRC37B, LRRC40, LRRC41, LRRC42, LRRC43, LRRC45, LRRC46, LRRC47, LRRC49, LRRC51, LRRC56, LRRC57, LRRC59, LRRC61, LRRC70, LRRC71, LRRC74B, LRRC75B, LRRC8A, LRRC8C, LRRC8D, LRRC8E,
LRRCC1, LRRD1, LRRFIP1, LRRFIP2, LRRIQ1, LRRIQ3, LRRK1, LRSAM1, LRTM2, LRWD1, LSAMP, LSG1, LSM1, LSM10, LSM11, LSM14A, LSM14B, LSM2, LSM4, LSM5, LSM6, LSM7, LSM8, LSP1P4, LSR,
LSS, LST1, LTA4H, LTAP1, LTBP1, LTBP3, LTBP4, LTBR, LTN1, LTO1, LTV1, LUC7L, LUC7L2, LUC7L3, LUCAT1, LUZP1, LY6G5C, LY6K, LY6S-AS1, LYAR, LYN, LYNX1, LYPD5, LYPLA2, LYRM1,
LYRM2, LYRM4, LYRM7, LYSET, LYSMD1, LYSMD3, LYST, LYZ, LZIC, LZTFL1, LZTR1, LZTS1, LZTS2, LZTS3, M6PR, MAB21L3, MAB21L4, MACF1, MACO1, MACROD1, MACROH2A1, MACROH2A2, MAD1L1, MAD2L1, MAD2L1BP,
MAD2L2, MADCAM1, MAEA, MAF, MAF1, MAFA, MAFB, MAFF, MAFG, MAFK, MAG, MAGED1, MAGED2, MAGEF1, MAGI1, MAGI1-IT1, MAGI2-AS3, MAGI3, MAGIX, MAGOH, MAGOH-DT, MAGOHB, MAGT1, MAHAC, MAIP1,
MAK, MAK16, MAL2, MALAT1, MALSU1, MALT1, MAML1, MAML2, MAML3, MAMSTR, MAN1A1, MAN1A2, MAN1B1, MAN1B1-DT, MAN2A1, MAN2A2, MAN2B1, MAN2B2, MAN2C1, MANBAL, MANEAL, MANF, MAOA, MAP1A, MAP1B,
MAP1LC3B, MAP1S, MAP2K1, MAP2K2, MAP2K3, MAP2K4, MAP2K5, MAP2K5-DT, MAP3K1, MAP3K10, MAP3K11, MAP3K12, MAP3K13, MAP3K14, MAP3K2, MAP3K2-DT, MAP3K20, MAP3K3, MAP3K4, MAP3K5, MAP3K6, MAP3K7, MAP3K8, MAP3K9, MAP4,
MAP4K1, MAP4K2, MAP4K3, MAP4K3-DT, MAP4K4, MAP4K5, MAP7D1, MAPK1, MAPK11, MAPK12, MAPK13, MAPK14, MAPK1IP1L, MAPK6, MAPK6-DT, MAPK7, MAPK8, MAPK8IP1, MAPK8IP2, MAPK8IP3, MAPKAP1, MAPKAPK3, MAPKAPK5, MAPKAPK5-AS1, MAPKBP1,
MAPRE2, MAPRE3, MAPT-IT1, MARCHF10, MARCHF2, MARCHF3, MARCHF4, MARCHF5, MARCHF6, MARCHF6-DT, MARCHF7, MARCHF8, MARCHF9, MARCKSL1, MARF1, MARK2, MARK3, MARK4, MARS1, MARS2, MARVELD2, MASP1, MASP2, MAST1, MAST2,
MAST4, MASTL, MAT1A, MAT2A, MAT2B, MATCAP1, MATCAP2, MATK, MATN1, MATN3, MAU2, MAVS, MAX, MAZ, MB, MB21D2, MBD1, MBD2, MBD3, MBD3L1, MBD4, MBD5, MBD6, MBIP, MBL1P,
MBLAC1, MBLAC2, MBNL1, MBNL2, MBNL3, MBOAT7, MBP, MBTD1, MBTPS1, MBTPS2, MC3R, MC5R, MCAM, MCAT, MCC, MCCC1, MCCC2, MCEE, MCF2L, MCF2L2, MCFD2, MCIDAS, MCL1, MCM10, MCM2,
MCM3, MCM3AP, MCM3AP-AS1, MCM4, MCM5, MCM6, MCM7, MCM8, MCM8-AS1, MCMBP, MCOLN1, MCOLN3, MCPH1, MCPH1-DT, MCRIP1, MCRIP2, MCRS1, MCTP2, MCTS2, MCU, MCUB, MCUR1, MDC1, MDH1, MDH1B,
MDH2, MDK, MDM2, MDM4, MDN1, MDP1, MDS2, ME3, MEA1, MEAF6, MEAK7, MECP2, MECR, MED1, MED10, MED11, MED12L, MED13, MED13L, MED14, MED15, MED15P9, MED16, MED17, MED18,
MED19, MED20, MED22, MED23, MED24, MED25, MED26, MED27, MED28, MED28-DT, MED30, MED31, MED4, MED6, MED7, MED8, MED9, MEF2A, MEF2D, MEGF8, MEGF9, MEIG1, MEIS1, MEIS2, MELK,
MEMO1, MEN1, MEP1A, MEPCE, MERTK, MESD, MEST, MET, METAP1, METAP1D, METAP2, Metazoa_SRP, METRN, METTL1, METTL13, METTL14, METTL14-DT, METTL15, METTL16, METTL17, METTL18, METTL21A, METTL22, METTL23, METTL25,
METTL25B, METTL26, METTL27, METTL2A, METTL2B, METTL3, METTL4, METTL5, METTL6, METTL8, METTL9, MEX3A, MEX3B, MEX3C, MEX3D, MFAP1, MFAP3, MFF, MFF-DT, MFGE8, MFN1, MFN2, MFNG, MFSD1, MFSD11,
MFSD12, MFSD2A, MFSD6, MGA, MGAT1, MGAT2, MGAT4A, MGAT4B, MGAT5, MGAT5B, MGC12916, MGC16275, MGME1, MGRN1, MGST1, MGST2, MHENCR, MIA2, MIA2-AS1, MIA3, MIAT, MIB1, MIB2, MICA, MICAL1
